Organism: Homo sapiens
Source: Enrichr library PhenGenI Association 2021
Set type: genes mapped to variants associated with a trait
Resource: https://www.ncbi.nlm.nih.gov/gap/phegeni

Genes (329):
PSD3, MYRF, GATM, MAFB, TPRX2, UGT1A8, UGT1A1, MIR3180-4, ZKSCAN5, ADRA1A, CEP89, HOGA1, CYP4Z2P, RPL13AP9, EIF2S2P1, FMO3, HSD3B2, GLRX5, GRK6, HMGCR, SLC25A1, TBC1D13, CYP2C8, RNASEK, SMARCA4,
RPL39P30, LOC102724766, SLC22A16, PM20D2, LIPG, GABRR1, TXNL4B, ARHGAP17, LDAH, ABO, SPTLC3, PAH, SLC6A12, NR1I3, ARSA, USP24, CYP2C115P, HPS5, SCARB1, ZBED8L, SLC13A5, GALNT2, CFAP251, G6PC2, LPA,
RPL29P5, CARINH, TGFBR2, MGAM, MIR3936HG, NAT8, PLTP, CENPN, PA2G4P2, CYC1, APOB, RPE, SCAPER, LOC100130987, LINC00861, RPL7L1P13, NUBP2, SNAI2, NTAN1, UGT1A10, LOC100507506, HEATR4, SLC17A4, UNC119B, ZSCAN25,
SLC6A13, LPL, ACADL, PRODH, GCDH, TMC4, PAOX, CACNB2, PTPA, CLEC18A, CIMAP1B, ARPC2, CYP3A5, THEM5, DOCK7, UGT3A1, KRT8P28, SLC1A4, FOXL1, RPL30P9, SMIM13, HSPD1P4, SPRYD4, LOC101928694, REV3L,
ADHFE1, UGT1A6, PSPH, ALMS1P1, PPP1R13B-DT, AKR1D1, NDRG2, MAB21L4, SURF6, SUMO2P5, HERPUD1, ALMS1, TRIM4, ALPL, MIR6717, SLCO1B1, MEF2B, ANGPTL4, ACADM, MIR4761, RNASEK-C17orf49, DUTP5, COMT, RFPL4AP7, ANKS1A,
DGCR5, C17orf107, DIP2C, PRRC2A, NAT2, TAT, RNY5P9, ACMSD, HSPE1P1, AK4P4, SLC5A6, CYP2C59P, SLC2A9, DMGDH, UQCRBP3, CYP4F2, ANPEP, TMEM258, PPID, HAO2-IT1, SLC16A9, RBMS2, IDO2, RPL12P36, PHGDH,
LOC102723340, DDX20P1, RPS3AP42, DDC, APOC1P1, UGT1A7, TTC39B, ABCA1, GMPR, PPM1K, ACSM5, MLXIPL, GGT1, GP1BA, APOE, ACADS, MAGOH, KNG1, ZDHHC19, IVD, SLC22A4, AOC1, MINK1, MARCHF8, SLC60A2,
UBC, FCER1G, MLANA, DNAH11, CCDC57, ZNF655, SLC22A1, LTA4H, SLC51A, AGXT, UGT1A5, ABCC4, SLC7A6, THEM4, CYP4A11, CYP2C19, UGT1A4, PPBP, PEX5L, HNRNPKP5, CLDN10, FEN1, SRD5A2, ASIC5, TOMM40L,
CERS4, APOC1, GTF2H1, LOC157273, RPL28P4, ALOX12-AS1, GSC2, PF4, CDC42P6, ALDH18A1, SYCE2, GLS2, RPSAP55, MIR4700, AKR1C3, MKNK1-AS1, DDC-AS1, SLC38A4, TRIB1, RPL31P24, CCDC38, MCCC1, SH2B3, PRKAG2, ATP5MJ,
TDO2, PFN1P10, MARVELD3, PKD2L1, SLC7A9, MTNR1B, GCKR, LACTB, ZNF697, BUD13, MIR611, GADL1, CPS1, ALX3, ELOVL2, SLC22A5, SP110, LOC102724985, CYP2C9, APOA2, MMP9, ZCWPW1, AGXT2, YKT6, GEMIN8P2,
S100A10, ABCG5, ABCC1, HAPLN4, ETFDH, FADS1, ZNF969P, PYROXD2, AKR1C4, PHF23, SERPINA1, SHROOM3, BACH2, UGT1A3, CCNT2-AS1, SULT2A1, TDRD15, CRAT, EEF1A1P22, NPIPA5, RAD17P1, TMEM229B, ZPR1, NASP, SMUG1P1,
KRT18P30, RAB3GAP1, UGT1A9, CBS, ANKH, GPAA1, PCSK9, PDXDC1, LDLR, SLC22A2, FUT2, RRN3, SKIC2, SLC17A1, RPS27P10, LOC102724566, DMBX1, SLC27A2, SLC7A5, ABCG8, TMEM161A, CAMK2B, CETP, TKT, HMGN2P14,
ELOVL2-AS1, SLC6A20, ATG4C, PON1, F12, KRT18P52, FBXO39, SLC28A2, FTLP1, SLC16A10, PCIF1, PPARGC1A, LIPC, ACE, BCAS3, ELL, FADS2, SUCLG2, PPDPFL, UBL4B, MIR140, RPL11P1, TMEM225B, KLKB1, AHR,
MIR1287, ACSM2A, SHARPIN, CPS1-IT1

Gene set: Metabolism
